Set: CAMK2D
Species: Homo sapiens
Database: Harmonizome dataset Kinase Library Serine Threonine Kinome Atlas
Description: calcium/calmodulin-dependent protein kinase II delta. The product of this gene belongs to the serine/threonine protein kinase family and to the Ca(2+)/calmodulin-dependent protein kinase subfamily. Calcium signaling is crucial for several aspects of plasticity at glutamatergic synapses. In mammalian cells, the enzyme is composed of four different chains: alpha, beta, gamma, and delta. The product of this gene is a delta chain. Alternative splicing results in multiple transcript variants encoding distinct isoforms. Distinct isoforms of this chain have different expression patterns.[provided by RefSeq, Nov 2008] (NCBI Entrez Gene Database, 817)
Set type: kinase
Association: substrate-kinase associations from high-thorughput phosphoproteomics data
Measurement: protein phosphorylation by PSPA

Genes (100):
- GIT2 (GIT ArfGAP 2)
- CBARP (CACN subunit beta associated regulatory protein)
- LMO7 (LIM domain 7)
- PROB1 (proline rich basic protein 1)
- THRAP3 (thyroid hormone receptor associated protein 3)
- EHBP1 (EH domain binding protein 1)
- MIIP (migration and invasion inhibitory protein)
- HOMER3 (homer scaffold protein 3)
- PRICKLE2 (prickle planar cell polarity protein 2)
- DIXDC1 (DIX domain containing 1)
- NAB1 (NGFI-A binding protein 1)
- MACF1 (microtubule actin crosslinking factor 1)
- MYCT1 (MYC target 1)
- FGFR4 (fibroblast growth factor receptor 4)
- R3HDM1 (R3H domain containing 1)
- MAST2 (microtubule associated serine/threonine kinase 2)
- SPR (sepiapterin reductase)
- RMI1 (RecQ mediated genome instability 1)
- GRIN2B (glutamate ionotropic receptor NMDA type subunit 2B)
- PCGF6 (polycomb group ring finger 6)
- LATS2 (large tumor suppressor kinase 2)
- LATS1 (large tumor suppressor kinase 1)
- ETFA (electron transfer flavoprotein subunit alpha)
- TJP2 (tight junction protein 2)
- ARAP3 (ArfGAP with RhoGAP domain, ankyrin repeat and PH domain 3)
- MCF2L (MCF.2 cell line derived transforming sequence like)
- HIVEP1 (HIVEP zinc finger 1)
- HIVEP2 (HIVEP zinc finger 2)
- SFPQ (splicing factor proline and glutamine rich)
- GPSM1 (G protein signaling modulator 1)
- ALOX5 (arachidonate 5-lipoxygenase)
- GPBP1L1 (GC-rich promoter binding protein 1 like 1)
- SMTNL2 (smoothelin like 2)
- UBE4B (ubiquitination factor E4B)
- PRRC2B (proline rich coiled-coil 2B)
- YAP1 (Yes1 associated transcriptional regulator)
- NFATC3 (nuclear factor of activated T cells 3)
- ATP2B1 (ATPase plasma membrane Ca2+ transporting 1)
- LSP1 (lymphocyte specific protein 1)
- MECP2 (methyl-CpG binding protein 2)
- MICAL3 (microtubule associated monooxygenase, calponin and LIM domain containing 3)
- PRKAG3 (protein kinase AMP-activated non-catalytic subunit gamma 3)
- THUMPD1 (THUMP domain 1 NAT10 acetyltransferase adaptor)
- WDR33 (WD repeat domain 33)
- IRF3 (interferon regulatory factor 3)
- ZBTB11 (zinc finger and BTB domain containing 11)
- ERBIN (erbb2 interacting protein)
- PHLPP2 (PH domain and leucine rich repeat protein phosphatase 2)
- PDE1B (phosphodiesterase 1B)
- ELFN2 (extracellular leucine rich repeat and fibronectin type III domain containing 2)
- ZNF831 (zinc finger protein 831)
- DST (dystonin)
- INO80 (INO80 complex ATPase subunit)
- LMOD1 (leiomodin 1)
- PARD3 (par-3 family cell polarity regulator)
- FBP1 (fructose-bisphosphatase 1)
- CNOT12 (CCR4-NOT transcription complex subunit 12)
- ESYT1 (extended synaptotagmin 1)
- FHIP1B (FHF complex subunit HOOK interacting protein 1B)
- SYNE2 (spectrin repeat containing nuclear envelope protein 2)
- KCNMA1 (potassium calcium-activated channel subfamily M alpha 1)
- ZNF592 (zinc finger protein 592)
- ILDR2 (immunoglobulin like domain containing receptor 2)
- SAMD9 (sterile alpha motif domain containing 9)
- OBSCN (obscurin, cytoskeletal calmodulin and titin-interacting RhoGEF)
- KIDINS220 (kinase D interacting substrate 220)
- SHANK1 (SH3 and multiple ankyrin repeat domains 1)
- PPP1R13L (protein phosphatase 1 regulatory subunit 13 like)
- XRCC6 (X-ray repair cross complementing 6)
- NCOA7 (nuclear receptor coactivator 7)
- USP6NL (USP6 N-terminal like)
- RABGEF1 (RAB guanine nucleotide exchange factor 1)
- RBM28 (RNA binding motif protein 28)
- PEX5L (peroxisomal biogenesis factor 5 like)
- KIAA1549L (KIAA1549 like)
- SYN1 (synapsin I)
- CTNND2 (catenin delta 2)
- CEP170 (centrosomal protein 170)
- DISP2 (dispatched RND transporter family member 2)
- SVIL (supervillin)
- PTPN7 (protein tyrosine phosphatase non-receptor type 7)
- SYNRG (synergin gamma)
- UBR5 (ubiquitin protein ligase E3 component n-recognin 5)
- PARD3B (par-3 family cell polarity regulator beta)
- BPTF (bromodomain PHD finger transcription factor)
- KIF1C (kinesin family member 1C)
- CHRM3 (cholinergic receptor muscarinic 3)
- JPH3 (junctophilin 3)
- SH2D3A (SH2 domain containing 3A)
- ZC3H18 (zinc finger CCCH-type containing 18)
- TRERF1 (transcriptional regulating factor 1)
- APC (APC regulator of Wnt signaling pathway)
- ARHGAP21 (Rho GTPase activating protein 21)
- ARHGAP29 (Rho GTPase activating protein 29)
- ZGPAT (zinc finger CCCH-type and G-patch domain containing)
- KRT19 (keratin 19)
- PLA2G4A (phospholipase A2 group IVA)
- LAD1 (ladinin 1)
- TBC1D25 (TBC1 domain family member 25)
- NUMB (NUMB endocytic adaptor protein)
